# cellular response to hyperoxia

Organism: Xenopus tropicalis
Source: Gene Ontology annotations
Aspect: biological process
Evidence codes: ISS sequence or structural similarity

Any process that results in a change in state or activity of a cell (in terms of movement, secretion, enzyme production, gene expression, etc.) as a result of a stimulus indicating increased oxygen tension.

Genes annotated directly (1):
- foxo1 (forkhead box O1): acts upstream of or within, ISS

Identifier: GO:0071455
Synonyms: cellular response to hyperoxic stress; cellular response to increased oxygen tension
Parent terms: is a cellular response to increased oxygen levels; is a response to hyperoxia; is a cellular response to chemical stress
